arabinose catabolic process
Saccharomyces cerevisiae S288C, Gene Ontology annotations

The chemical reactions and pathways resulting in the breakdown of arabinose, arabino-pentose.

Identifier: GO:0019568
Synonyms: arabinose breakdown; arabinose catabolism; arabinose degradation
Parent terms: is a pentose catabolic process; is a arabinose metabolic process
Aspect: biological process
Evidence codes: IDA direct assay; IEA electronic annotation; IMP mutant phenotype

Genes annotated directly (4):
- GCY1 (glycerol 2-dehydrogenase (NADP(+)) GCY1): involved in, IDA PMID:12271459; IEA
- GRE3 (trifunctional aldehyde reductase/xylose reductase/glucose 1-dehydrogenase (NADP(+))): involved in, IDA PMID:12271459; IMP PMID:12271459
- YJR096W (aldo-keto reductase superfamily protein): involved in, IDA PMID:12271459; IMP PMID:12271459
- YPR1 (trifunctional aldehyde reductase/carbonyl reductase (NADPH)/glucose 1-dehydrogenase (NADP(+)) YPR1): involved in, IDA PMID:12271459; IMP PMID:12271459; IEA
